Organism: Bos taurus
Source: Gene Ontology annotations
Aspect: biological process
Evidence codes: IEA electronic annotation

Genes annotated directly: involved in, IEA (5):
- KANK1 (KN motif and ankyrin repeat domains 1)
- TLN1 (talin 1)
- PPFIA1 (PTPRF interacting protein alpha 1)
- KIF21A (kinesin family member 21A)
- PAFAH1B1 (platelet activating factor acetylhydrolase 1b regulatory subunit 1)

GO term: cortical microtubule organization
A process that is carried out at the cellular level which results in the assembly, arrangement of constituent parts, or disassembly of structures formed of microtubules and associated proteins in the cell cortex, i.e. just beneath the plasma membrane of a cell.
Identifier: GO:0043622
Synonyms: cortical microtubule cytoskeleton organization; cortical microtubule organisation
Parent terms: is a cortical cytoskeleton organization; is a cytoplasmic microtubule organization
